Organism: Rattus norvegicus
Source: miEAA, GO Annotations indirect mature

microRNAs (5):
rno-miR-133a-5p, rno-miR-34a-5p, rno-miR-7a-5p, rno-miR-7b, rno-miR-93-5p

microRNA set: trophectodermal cell differentiation (GO:0001829)
